# SPI1 (Spi-1 proto-oncogene) (part 10 of 15)

Organism: Homo sapiens
Source: GTRD 20.06
Method: at least one ChIP-seq meta-cluster of the factor in the promoter, -1000 to +100 bp from the transcription start site

Bound genes, continued:
ITGB3, ITGB3BP, ITGB4, ITGB5, ITGB6, ITGB7, ITGB8, ITGB8-AS1, ITGBL1, ITIH1, ITIH2, ITIH3, ITIH4, ITIH4-AS1, ITIH5, ITIH6, ITK, ITLN1, ITLN2, ITM2A, ITM2B, ITM2BP1, ITM2C, ITPA, ITPK1,
ITPK1-AS1, ITPKA, ITPKB, ITPKB-IT1, ITPKC, ITPR1, ITPR1-DT, ITPR2, ITPR3, ITPRID1, ITPRID2, ITPRIP, ITPRIPL1, ITPRIPL2, ITSN1, ITSN2, IVD, IVL, IVNS1ABP, IWS1, IYD, IZUMO1, IZUMO1R, IZUMO3, IZUMO4,
JADE1, JADE2, JADE3, JAG1, JAG2, JAGN1, JAK1, JAK2, JAK3, JAKMIP1, JAKMIP1-DT, JAKMIP2, JAKMIP3, JAM2, JAM3, JAML, JARID2, JARID2-AS1, JAZF1, JCAD, JCHAIN, JDP2, JHY, JKAMP, JMJD1C,
JMJD1C-AS1, JMJD4, JMJD4P1, JMJD6, JMJD7, JMJD7-PLA2G4B, JMJD8, JMY, JOSD1, JOSD2, JPH1, JPH2, JPH3, JPH4, JPT1, JPT2, JPX, JRK, JRKL, JSRP1, JTB, JTB-DT, JTBP1, JUN, JUNB,
JUND, JUP, KAAG1, KALRN, KANK1, KANK1-AS1, KANK2, KANK3, KANK4, KANSL1, KANSL1-AS1, KANSL1L, KANSL2, KANSL3, KANTR, KARS1, KARS1P2, KASH5, KAT14, KAT2A, KAT2B, KAT5, KAT6A, KAT6B, KAT7,
KAT8, KATNA1, KATNAL1, KATNAL2, KATNB1, KATNBL1, KATNBL1P1, KATNIP, KAZALD1, KAZALD1-DT, KAZN, KBTBD11, KBTBD11-AS1, KBTBD11-OT1, KBTBD12, KBTBD2, KBTBD3, KBTBD4, KBTBD6, KBTBD6-DT, KBTBD7, KBTBD8, KC6, KC877392.1, KCMF1,
KCNA10, KCNA2, KCNA3, KCNA5, KCNA6, KCNA6-AS1, KCNA7, KCNAB1, KCNAB1-AS1, KCNAB1-AS2, KCNAB2, KCNAB3, KCNB1, KCNB2, KCNC1, KCNC2, KCNC3, KCNC4, KCNC4-DT, KCND1, KCND2, KCND3, KCND3-AS1, KCNE1, KCNE2,
KCNE3, KCNE4, KCNF1, KCNG1, KCNG2, KCNG3, KCNG4, KCNH1, KCNH2, KCNH3, KCNH4, KCNH6, KCNH7, KCNH8, KCNIP1, KCNIP1-AS1, KCNIP1-OT1, KCNIP2, KCNIP2-AS1, KCNIP3, KCNIP4, KCNIP4-IT1, KCNJ1, KCNJ10, KCNJ11,
KCNJ12, KCNJ14, KCNJ15, KCNJ16, KCNJ2, KCNJ2-AS1, KCNJ3, KCNJ4, KCNJ5, KCNJ5-AS1, KCNJ6, KCNJ8, KCNJ9, KCNK1, KCNK10, KCNK12, KCNK13, KCNK15, KCNK16, KCNK17, KCNK2, KCNK3, KCNK4, KCNK4-CATSPERZ, KCNK5,
KCNK6, KCNK7, KCNK9, KCNMA1, KCNMA1-AS1, KCNMA1-AS2, KCNMB1, KCNMB2, KCNMB3, KCNMB4, KCNN1, KCNN2, KCNN3, KCNN4, KCNQ1, KCNQ1OT1, KCNQ2, KCNQ3, KCNQ4, KCNQ5, KCNQ5-AS1, KCNS1, KCNS2, KCNS3, KCNT1,
KCNU1, KCNV1, KCP, KCTD1, KCTD10, KCTD10P1, KCTD11, KCTD12, KCTD13, KCTD14, KCTD15, KCTD16, KCTD17, KCTD18, KCTD19, KCTD2, KCTD20, KCTD21, KCTD21-AS1, KCTD3, KCTD4, KCTD5, KCTD6, KCTD7, KCTD8,
KCTD9, KDELR1, KDELR2, KDELR3, KDF1, KDM1A, KDM1B, KDM2A, KDM2B, KDM3A, KDM3B, KDM4A, KDM4B, KDM4C, KDM4D, KDM5A, KDM5B, KDM5C, KDM5D, KDM6A, KDM6B, KDM7A, KDM7A-DT, KDM8, KDR,
KDSR, KDSR-DT, KEAP1, KEL, KERA, KF456478.1, KGD4, KHDC1, KHDC1-AS1, KHDC1L, KHDC3L, KHDC4, KHDRBS1, KHDRBS2, KHDRBS2-OT1, KHDRBS3, KHK, KHNYN, KHSRP, KHSRPP1, KIAA0040, KIAA0087, KIAA0232, KIAA0319, KIAA0319L,
KIAA0408, KIAA0513, KIAA0586, KIAA0753, KIAA0825, KIAA0930, KIAA1143, KIAA1191, KIAA1191P1, KIAA1191P2, KIAA1217, KIAA1328, KIAA1328P1, KIAA1549, KIAA1586, KIAA1614, KIAA1671, KIAA1671-AS1, KIAA1755, KIAA1958, KIAA2012, KIAA2013, KICS2, KIDINS220, KIF11,
KIF12, KIF13A, KIF13B, KIF14, KIF15, KIF16B, KIF17, KIF18A, KIF18B, KIF19, KIF1A, KIF1B, KIF1C, KIF20A, KIF20B, KIF21A, KIF21B, KIF22, KIF23, KIF23-AS1, KIF24, KIF25, KIF26A, KIF26B, KIF27,
KIF2A, KIF2C, KIF3A, KIF3B, KIF3C, KIF4A, KIF5B, KIF5C, KIF6, KIF7, KIF9, KIFAP3, KIFBP, KIFC1, KIFC2, KIFC3, KILH, KIN, KIR2DL4, KIR3DL2, KIR3DL3, KIR3DP1, KIR3DX1, KIRREL1, KIRREL2,
KIRREL3, KIRREL3-AS3, KISS1, KISS1R, KIT, KITLG, KIZ, KLB, KLC1, KLC2, KLC3, KLC4, KLF1, KLF10, KLF11, KLF12, KLF13, KLF14, KLF15, KLF16, KLF17P2, KLF2, KLF2-DT, KLF3, KLF4,
KLF4P1, KLF5, KLF6, KLF7, KLF8, KLF9, KLHDC1, KLHDC10, KLHDC2, KLHDC3, KLHDC4, KLHDC7A, KLHDC7B-DT, KLHDC8A, KLHDC8B, KLHDC9, KLHL10, KLHL11, KLHL12, KLHL13, KLHL14, KLHL17, KLHL18, KLHL2, KLHL20,
KLHL21, KLHL22, KLHL24, KLHL25, KLHL25P1, KLHL26, KLHL27, KLHL28, KLHL29, KLHL2P1, KLHL3, KLHL32, KLHL33, KLHL35, KLHL36, KLHL4, KLHL40, KLHL41, KLHL42, KLHL5, KLHL6, KLHL6-AS1, KLHL7, KLHL8, KLHL9,
KLK1, KLK10, KLK11, KLK15, KLK2, KLK4, KLK5, KLK6, KLK8, KLKB1, KLKP1, KLLN, KLRB1, KLRC1, KLRC2, KLRC3, KLRD1, KLRF1, KLRF2, KLRG1, KLRG2, KLRK1, KLRK1-AS1, KMO, KMT2A,
KMT2B, KMT2C, KMT2D, KMT2E, KMT5A, KMT5AP2, KMT5B, KMT5C, KNCN, KNG1, KNL1, KNOP1, KNSTRN, KNTC1, KPLCE, KPNA1, KPNA2, KPNA3, KPNA4, KPNA4P1, KPNA5, KPNA6, KPNA7, KPNB1, KPNB1-DT,
KPTN, KRABD1, KRABD2, KRABD3, KRABD4, KRABD5, KRAS, KRCC1, KREMEN1, KREMEN2, KRI1, KRIT1, KRR1, KRT1, KRT10, KRT10-AS1, KRT12, KRT13, KRT14, KRT15, KRT16P6, KRT17, KRT17P3, KRT18, KRT18P12,
KRT18P13, KRT18P15, KRT18P16, KRT18P20, KRT18P27, KRT18P34, KRT18P35, KRT18P36, KRT18P4, KRT18P43, KRT18P46, KRT18P51, KRT18P55, KRT18P59, KRT18P60, KRT18P61, KRT18P62, KRT18P64, KRT18P65, KRT19, KRT19P2, KRT19P6, KRT2, KRT222, KRT223P,
KRT23, KRT24, KRT25, KRT26, KRT27, KRT28, KRT3, KRT32, KRT33A, KRT35, KRT36, KRT39, KRT4, KRT40, KRT41P, KRT42P, KRT5, KRT6B, KRT6C, KRT7, KRT71, KRT72, KRT73, KRT73-AS1, KRT75,
KRT76, KRT77, KRT78, KRT79, KRT8, KRT80, KRT81, KRT82, KRT83, KRT84, KRT85, KRT86, KRT87P, KRT8P10, KRT8P12, KRT8P28, KRT8P33, KRT8P38, KRT8P41, KRT8P46, KRT8P49, KRT9, KRTAP1-1, KRTAP1-4, KRTAP1-5,
KRTAP10-1, KRTAP10-11, KRTAP10-2, KRTAP10-3, KRTAP10-4, KRTAP10-8, KRTAP12-3, KRTAP13-1, KRTAP13-3, KRTAP13-4, KRTAP16-1, KRTAP19-1, KRTAP19-4, KRTAP19-5, KRTAP19-6, KRTAP19-9P, KRTAP2-2, KRTAP2-4, KRTAP2-5P, KRTAP20-1, KRTAP20-4, KRTAP21-3, KRTAP22-1, KRTAP27-1, KRTAP29-1,
KRTAP3-1, KRTAP3-2, KRTAP4-11, KRTAP4-2, KRTAP4-3, KRTAP4-4, KRTAP4-5, KRTAP5-10, KRTAP5-11, KRTAP5-14P, KRTAP5-3, KRTAP5-4, KRTAP5-5, KRTAP5-6, KRTAP5-7, KRTAP5-8, KRTAP5-9, KRTAP5-AS1, KRTAP6-1, KRTAP7-1, KRTAP9-1, KRTAP9-2, KRTAP9-3, KRTAP9-4, KRTAP9-6,
KRTAP9-7, KRTAP9-8, KRTAP9-9, KRTCAP2, KRTCAP3, KRTDAP, KSR1, KSR2, KTI12, KTN1, KTN1-AS1, KXD1, KY, KYAT1, KYAT3, KYNU, L1CAM, L1CAM-AS1, L1TD1, L29074.1, L2HGDH, L34079.2, L34079.3, L3HYPDH, L3MBTL1,
L3MBTL2, L3MBTL3, L3MBTL4, L3MBTL4-AS1, LACC1, LACRT, LACTB, LACTB2, LACTB2-AS1, LACTBL1, LAD1, LAG3, LAGE3, LAIR1, LAIR2, LALBA, LAMA1, LAMA2, LAMA3, LAMA4, LAMA5, LAMA5-AS1, LAMB1, LAMB2, LAMB3,
LAMC1, LAMC2, LAMC3, LAMP1, LAMP2, LAMP3, LAMP5, LAMP5-AS1, LAMTOR1, LAMTOR2, LAMTOR3, LAMTOR4, LAMTOR5, LAMTOR5-AS1, LANCL1, LANCL2, LANCL3, LAP3, LAP3P1, LAPTM4A, LAPTM4B, LAPTM5, LARGE-AS1, LARGE1, LARGE1-AS1,
LARGE2, LARP1, LARP1B, LARP1BP2, LARP1BP3, LARP4, LARP4B, LARP6, LARP7, LARP7P1, LARP7P4, LARS1, LARS2, LAS1L, LASP1, LASP1NB, LAT, LAT2, LATS1, LATS2, LAX1, LAYN, LBH, LBHD1, LBHD2,
LBP, LBR, LBX1, LBX1-AS1, LBX2, LBX2-AS1, LCA5, LCA5L, LCAT, LCDR, LCE1A, LCE1B, LCE1D, LCE1E, LCE2A, LCE3A, LCE3B, LCE3D, LCE3E, LCE4A, LCE5A, LCE6A, LCEP1, LCEP2, LCEP4,
LCIIAR, LCK, LCLAT1, LCMT1, LCMT1-AS1, LCMT1-AS2, LCMT2, LCN10, LCN12, LCN15, LCN2, LCN6, LCN8, LCN9, LCNL1, LCOR, LCORL, LCP1, LCP2, LCT, LCT-AS1, LCTL, LDAF1, LDAH, LDB1,
LDB2, LDB3, LDC1P, LDHA, LDHAL6A, LDHAL6B, LDHB, LDHBP1, LDHBP3, LDHD, LDLR, LDLRAD2, LDLRAD3, LDLRAD4, LDLRAD4-AS1, LDLRAD4-AS3, LDLRAP1, LDOC1, LEAP2, LECT2, LEF1, LEF1-AS1, LEFTY1, LEKR1, LEMD1,
LEMD1-AS1, LEMD1-DT, LEMD2, LEMD3, LENEP, LENG1, LENG8, LENG8-AS1, LENG9, LEO1, LEP, LEPR, LEPROT, LEPROTL1, LERFS, LETM1, LETM1P1, LETM2, LETMD1, LETR1, LFNG, LGALS1, LGALS12, LGALS13, LGALS14,
LGALS2, LGALS3, LGALS3BP, LGALS4, LGALS7B, LGALS8, LGALS8-AS1, LGALS9, LGALS9B, LGALS9C, LGALSL, LGI1, LGI3, LGI4, LGMN, LGR4, LGR4-AS1, LGR5, LGR6, LGSN, LHB, LHCGR, LHFPL1, LHFPL2, LHFPL3-AS1,
LHFPL4, LHFPL5, LHFPL6, LHFPL7, LHPP, LHX1, LHX1-DT, LHX2, LHX2-AS1, LHX3, LHX4, LHX6, LHX8, LHX9, LIAS, LIAT1, LIF, LIF-AS2, LIFR, LIFR-AS1, LIG1, LIG3, LIG4, LILRA1, LILRA2,
LILRA4, LILRA5, LILRA6, LILRB1, LILRB2, LILRB3, LILRB4, LILRB5, LILRP2, LIMA1, LIMCH1, LIMD1, LIMD2, LIME1, LIMK1, LIMK2, LIMS1, LIMS1-AS1, LIMS2, LIN28B, LIN28B-AS1, LIN37, LIN52, LIN54, LIN7A,
LIN7B, LIN7C, LIN9, LINC-PINT, LINC00028, LINC00051, LINC00052, LINC00102, LINC00106, LINC00112, LINC00113, LINC00114, LINC00158, LINC00160, LINC00165, LINC00173, LINC00174, LINC00189, LINC00216, LINC00222, LINC00229, LINC00237, LINC00240, LINC00242, LINC00243,
LINC00244, LINC00251, LINC00254, LINC00261, LINC00278, LINC00283, LINC00290, LINC00293, LINC00297, LINC00301, LINC00302, LINC00303, LINC00304, LINC00307, LINC00309, LINC00316, LINC00320, LINC00323, LINC00324, LINC00326, LINC00327, LINC00334, LINC00336, LINC00339, LINC00343,
LINC00347, LINC00348, LINC00355, LINC00358, LINC00362, LINC00364, LINC00365, LINC00373, LINC00376, LINC00379, LINC00383, LINC00385, LINC00393, LINC00396, LINC00397, LINC00408, LINC00410, LINC00415, LINC00424, LINC00426, LINC00427, LINC00442, LINC00454, LINC00460, LINC00462,
LINC00463, LINC00466, LINC00467, LINC00471, LINC00472, LINC00477, LINC00479, LINC00484, LINC00486, LINC00487, LINC00488, LINC00489, LINC00491, LINC00494, LINC00500, LINC00501, LINC00504, LINC00506, LINC00507, LINC00513, LINC00515, LINC00520, LINC00523, LINC00525, LINC00528,
LINC00533, LINC00536, LINC00539, LINC00540, LINC00543, LINC00547, LINC00552, LINC00554, LINC00557, LINC00559, LINC00560, LINC00561, LINC00562, LINC00574, LINC00578, LINC00587, LINC00589, LINC00592, LINC00601, LINC00602, LINC00604, LINC00605, LINC00607, LINC00609, LINC00612,
LINC00613, LINC00615, LINC00616, LINC00619, LINC00620, LINC00624, LINC00626, LINC00628, LINC00629, LINC00635, LINC00636, LINC00639, LINC00640, LINC00641, LINC00642, LINC00645, LINC00652, LINC00654, LINC00656, LINC00658, LINC00659, LINC00661, LINC00662, LINC00665, LINC00667,
LINC00668, LINC00670, LINC00680, LINC00682, LINC00685, LINC00687, LINC00689, LINC00690, LINC00698, LINC00703, LINC00706, LINC00707, LINC00708, LINC00709, LINC00710, LINC00836, LINC00837, LINC00838, LINC00839, LINC00845, LINC00846, LINC00847, LINC00850, LINC00852, LINC00853,
LINC00856, LINC00858, LINC00861, LINC00862, LINC00863, LINC00867, LINC00869, LINC00870, LINC00871, LINC00877, LINC00881, LINC00885, LINC00886, LINC00892, LINC00896, LINC00907, LINC00908, LINC00910, LINC00921, LINC00922, LINC00926, LINC00928, LINC00929, LINC00933, LINC00934,
LINC00937, LINC00939, LINC00941, LINC00943, LINC00951, LINC00954, LINC00957, LINC00958, LINC00960, LINC00964, LINC00967, LINC00968, LINC00970, LINC00971, LINC00972, LINC00974, LINC00987, LINC00989, LINC00993, LINC00994, LINC00996, LINC01003, LINC01010, LINC01011, LINC01012,
LINC01013, LINC01014, LINC01016, LINC01018, LINC01020, LINC01036, LINC01038, LINC01047, LINC01053, LINC01056, LINC01066, LINC01068, LINC01070, LINC01072, LINC01074, LINC01089, LINC01091, LINC01093, LINC01095, LINC01097, LINC01101, LINC01102, LINC01104, LINC01107, LINC01108,
LINC01115, LINC01116, LINC01117, LINC01121, LINC01124, LINC01126, LINC01128, LINC01132, LINC01134, LINC01140, LINC01143, LINC01144, LINC01145, LINC01149, LINC01152, LINC01159, LINC01162, LINC01163, LINC01164, LINC01168, LINC01169, LINC01176, LINC01192, LINC01194, LINC01195,
LINC01198, LINC01201, LINC01204, LINC01205, LINC01206, LINC01210, LINC01215, LINC01216, LINC01221, LINC01224, LINC01227, LINC01229, LINC01234, LINC01235, LINC01239, LINC01241, LINC01250, LINC01251, LINC01252, LINC01254, LINC01255, LINC01256, LINC01257, LINC01258, LINC01259,
LINC01260, LINC01262, LINC01264, LINC01267, LINC01270, LINC01271, LINC01273, LINC01275, LINC01276, LINC01278, LINC01280, LINC01281, LINC01283, LINC01285, LINC01287, LINC01290, LINC01291, LINC01293, LINC01298, LINC01303, LINC01304, LINC01305, LINC01307, LINC01310, LINC01315,
LINC01317, LINC01322, LINC01331, LINC01332, LINC01333, LINC01336, LINC01339, LINC01342, LINC01343, LINC01347, LINC01348, LINC01353, LINC01354, LINC01356, LINC01359, LINC01361, LINC01363, LINC01366, LINC01375, LINC01376, LINC01381, LINC01386, LINC01387, LINC01391, LINC01392,
LINC01393, LINC01398, LINC01399, LINC01404, LINC01409, LINC01410, LINC01411, LINC01413, LINC01416, LINC01419, LINC01425, LINC01426, LINC01431, LINC01433, LINC01435, LINC01436, LINC01441, LINC01443, LINC01444, LINC01447, LINC01448, LINC01449, LINC01450, LINC01451, LINC01460,
LINC01465, LINC01470, LINC01471, LINC01474, LINC01479, LINC01480, LINC01482, LINC01483, LINC01484, LINC01485, LINC01487, LINC01492, LINC01494, LINC01497, LINC01499, LINC01500, LINC01501, LINC01503, LINC01504, LINC01505, LINC01506, LINC01508, LINC01511, LINC01513, LINC01514,
LINC01516, LINC01518, LINC01523, LINC01524, LINC01526, LINC01531, LINC01535, LINC01537, LINC01538, LINC01547, LINC01549, LINC01550, LINC01551, LINC01553, LINC01554, LINC01555, LINC01558, LINC01559, LINC01562, LINC01563, LINC01564, LINC01565, LINC01567, LINC01569, LINC01572,
LINC01581, LINC01582, LINC01583, LINC01584, LINC01585, LINC01587, LINC01589, LINC01591, LINC01592, LINC01593, LINC01600, LINC01602, LINC01605, LINC01606, LINC01607, LINC01609, LINC01611, LINC01612, LINC01619, LINC01623, LINC01625, LINC01627, LINC01629, LINC01630, LINC01635,
LINC01637, LINC01639, LINC01641, LINC01644, LINC01646, LINC01648, LINC01649, LINC01653, LINC01654, LINC01664, LINC01668, LINC01671, LINC01676, LINC01679, LINC01680, LINC01681, LINC01682, LINC01684, LINC01686, LINC01689, LINC01694, LINC01695, LINC01697, LINC01699, LINC01700,
LINC01703, LINC01704, LINC01707, LINC01716, LINC01720, LINC01721, LINC01728, LINC01730, LINC01732, LINC01733, LINC01734, LINC01736, LINC01738, LINC01739, LINC01744, LINC01745, LINC01746, LINC01748, LINC01750, LINC01755, LINC01756, LINC01757, LINC01758, LINC01762, LINC01766,
LINC01767, LINC01770, LINC01772, LINC01774, LINC01775, LINC01778, LINC01779, LINC01780, LINC01781, LINC01783, LINC01784, LINC01788, LINC01790, LINC01791, LINC01800, LINC01802, LINC01805, LINC01806, LINC01808, LINC01811, LINC01812, LINC01816, LINC01819, LINC01820, LINC01822,
LINC01823, LINC01825, LINC01826, LINC01829, LINC01833, LINC01837, LINC01840, LINC01843, LINC01844, LINC01845, LINC01849, LINC01851, LINC01852, LINC01853, LINC01854, LINC01864, LINC01870, LINC01871, LINC01872, LINC01874, LINC01875, LINC01877, LINC01878, LINC01888, LINC01890,
LINC01891, LINC01893, LINC01895, LINC01898, LINC01902, LINC01905, LINC01907, LINC01909, LINC01910, LINC01913, LINC01914, LINC01916, LINC01917, LINC01919, LINC01922, LINC01923, LINC01925, LINC01928, LINC01929, LINC01931, LINC01932, LINC01940, LINC01943, LINC01950, LINC01951,
LINC01953, LINC01954, LINC01957, LINC01960, LINC01962, LINC01963, LINC01964, LINC01968, LINC01969, LINC01970, LINC01972, LINC01978, LINC01979, LINC01980, LINC01981, LINC01985, LINC01988, LINC01990, LINC01992, LINC01998, LINC01999, LINC02008, LINC02009, LINC02011, LINC02013,
LINC02014, LINC02015, LINC02016, LINC02018, LINC02022, LINC02024, LINC02025, LINC02026, LINC02028, LINC02029, LINC02035, LINC02037, LINC02040, LINC02042, LINC02043, LINC02044, LINC02048, LINC02052, LINC02053, LINC02054, LINC02056, LINC02057, LINC02067, LINC02068, LINC02069,
LINC02076, LINC02080, LINC02083, LINC02090, LINC02093, LINC02097, LINC02099, LINC02102, LINC02104, LINC02105, LINC02106, LINC02107, LINC02111, LINC02112, LINC02114, LINC02115, LINC02120, LINC02122, LINC02123, LINC02124, LINC02128, LINC02133, LINC02139, LINC02140, LINC02142,
LINC02145, LINC02149, LINC02150, LINC02153, LINC02154, LINC02159, LINC02160, LINC02166, LINC02167, LINC02168, LINC02169, LINC02171, LINC02174, LINC02175, LINC02179, LINC02191, LINC02192, LINC02193, LINC02195, LINC02199, LINC02202, LINC02205, LINC02209, LINC02210, LINC02210-CRHR1,
LINC02213, LINC02215, LINC02217, LINC02218, LINC02219, LINC02223, LINC02226, LINC02231, LINC02232, LINC02236, LINC02240, LINC02241, LINC02242, LINC02243, LINC02245, LINC02248, LINC02251, LINC02253, LINC02257, LINC02259, LINC02261, LINC02262, LINC02264, LINC02265, LINC02266,
LINC02268, LINC02269, LINC02271, LINC02273, LINC02274, LINC02279, LINC02280, LINC02282, LINC02284, LINC02285, LINC02288, LINC02289, LINC02290, LINC02292, LINC02293, LINC02294, LINC02303, LINC02304, LINC02305, LINC02312, LINC02317, LINC02318, LINC02321, LINC02323, LINC02324,
LINC02325, LINC02328, LINC02331, LINC02338, LINC02343, LINC02345, LINC02346, LINC02352, LINC02353, LINC02356, LINC02357, LINC02360, LINC02361, LINC02363, LINC02366, LINC02367, LINC02371, LINC02372, LINC02375, LINC02377, LINC02383, LINC02391, LINC02392, LINC02395, LINC02396,
LINC02400, LINC02404, LINC02406, LINC02408, LINC02410, LINC02412, LINC02418, LINC02425, LINC02429, LINC02431, LINC02432, LINC02436, LINC02443, LINC02446, LINC02453, LINC02454, LINC02458, LINC02465, LINC02470, LINC02471, LINC02472, LINC02473, LINC02475, LINC02476, LINC02480,
LINC02481, LINC02482, LINC02487, LINC02492, LINC02501, LINC02506, LINC02507, LINC02511, LINC02514, LINC02517, LINC02518, LINC02521, LINC02522, LINC02523, LINC02524, LINC02525, LINC02526, LINC02530, LINC02532, LINC02535, LINC02537, LINC02538, LINC02539, LINC02540, LINC02541,
LINC02542, LINC02545, LINC02546, LINC02547, LINC02549, LINC02550, LINC02552, LINC02559, LINC02563, LINC02565, LINC02569, LINC02571, LINC02572, LINC02576, LINC02577, LINC02579, LINC02582, LINC02583, LINC02587, LINC02590, LINC02593, LINC02596, LINC02607, LINC02608, LINC02609,
LINC02610, LINC02611, LINC02613, LINC02614, LINC02615, LINC02617, LINC02622, LINC02623, LINC02624, LINC02632, LINC02641, LINC02642, LINC02643, LINC02644, LINC02648, LINC02649, LINC02652, LINC02653, LINC02654, LINC02658, LINC02659, LINC02662, LINC02665, LINC02667, LINC02676,
LINC02682, LINC02683, LINC02684, LINC02685, LINC02688, LINC02691, LINC02693, LINC02702, LINC02706, LINC02709, LINC02710, LINC02712, LINC02714, LINC02716, LINC02719, LINC02720, LINC02721, LINC02722, LINC02723, LINC02724, LINC02725, LINC02728, LINC02729, LINC02731, LINC02733,
LINC02734, LINC02735, LINC02739, LINC02742, LINC02743, LINC02744, LINC02746, LINC02747, LINC02749, LINC02751, LINC02752, LINC02753, LINC02754, LINC02755, LINC02756, LINC02757, LINC02759, LINC02761, LINC02762, LINC02763, LINC02764, LINC02766, LINC02772, LINC02774, LINC02777,
LINC02784, LINC02789, LINC02790, LINC02798, LINC02800, LINC02809, LINC02817, LINC02823, LINC02826, LINC02828, LINC02829, LINC02831, LINC02833, LINC02837, LINC02839, LINC02844, LINC02845, LINC02846, LINC02848, LINC02850, LINC02851, LINC02853, LINC02855, LINC02860, LINC02862,
LINC02863, LINC02864, LINC02869, LINC02870, LINC02872, LINC02875, LINC02880, LINC02882, LINC02884, LINC02889, LINC02891, LINC02897, LINC02898, LINC02900, LINC02901, LINC02902, LINC02903, LINC02906, LINC02907, LINC02909, LINC02912, LINC02914, LINC02915, LINC02920, LINC02927,
LINC02931, LINC02932, LINC02941, LINC02944, LINC02945, LINC02947, LINC02950, LINC02953, LINC02954, LINC02955, LINC02957, LINC02958, LINC02961, LINC02963, LINC02965, LINC02971, LINC02980, LINC02981, LINC02982, LINC02983, LINC02984, LINC02985, LINC02987, LINC02991, LINC02997,
LINC03002, LINC03007, LINC03008, LINC03009, LINC03011, LINC03012, LINC03013, LINC03014, LINC03015, LINC03016, LINC03018, LINC03019, LINC03020, LINC03021, LINC03022, LINC03023, LINC03033, LINC03034, LINC03040, LINC03041, LINC03042, LINC03043, LINC03046, LINC03048, LINC03050,
LINC03051, LINC03053, LINC03057, LINC03062, LINC03064, LINC03065, LINC03066, LINC03070, LINC03078, LINC03084, LINC03095, LINC03099, LINC03100, LINC03102, LINC03103, LINC03107, LINC03109, LINC03110, LINC03122, LINC03123, LINC03125, LINC03126, LINC03133, LINC03135, LINC03140,
LINC03143, LINC03146, LINC03152, LINC03199, LINC03234, LINC03235, LINC03236, LINGO1, LINGO1-AS2, LINGO1-AS3, LINS1, LIPA, LIPC, LIPE, LIPF, LIPG, LIPH, LIPI, LIPJ, LIPK, LIPM, LIPN, LIPT1, LIPT2, LIPT2-AS1,
LITAF, LITAFD, LITATS1, LIX1, LIX1L, LIX1L-AS1, LKAAEAR1, LL0XNC01-250H12.3, LL22NC01-81G9.3, LLGL1, LLGL2, LLPH, LLPH-DT, LLPHP1, LMAN1, LMAN1L, LMAN2, LMAN2L, LMBR1, LMBR1L, LMBRD1, LMBRD2, LMCD1, LMF1, LMF1-AS1,
LMF2, LMLN, LMNA, LMNB1, LMNB1-DT, LMNB2, LMNTD1, LMNTD2, LMO1, LMO2, LMO3, LMO4, LMO7, LMO7-AS1, LMOD1, LMTK1, LMTK2, LMTK3, LMX1B, LMX1B-DT, LNC-LBCS, LNC-RHL1, LNCARSR, LNCATV, LNCMB1,
LNCMB2, LNCOC1, LNCOG, LNCPOIR, LNCTAM34A, LNP1, LNPEP, LNPK, LNX1, LNX1-AS1, LNX1-AS2, LNX2, LOC100127917, LOC100128052, LOC100128059, LOC100128079, LOC100128093, LOC100128210, LOC100128293, LOC100128362, LOC100128373, LOC100128655, LOC100128770, LOC100128906, LOC100128993,
LOC100129078, LOC100129434, LOC100129456, LOC100129554, LOC100129573, LOC100129589, LOC100129844, LOC100129847, LOC100129923, LOC100130121, LOC100130177, LOC100130268, LOC100130331, LOC100130357, LOC100130548, LOC100130612, LOC100131041, LOC100131080, LOC100131496, LOC100131553, LOC100131939, LOC100132078, LOC100132172, LOC100132280, LOC100132669,
LOC100132834, LOC100132977, LOC100133102, LOC100133225, LOC100133316, LOC100287148, LOC100287290, LOC100287355, LOC100287430, LOC100287792, LOC100287808, LOC100287856, LOC100288123, LOC100288146, LOC100288208, LOC100288241, LOC100288416, LOC100288484, LOC100288510, LOC100288590, LOC100288637, LOC100289037, LOC100289091, LOC100289230, LOC100289479,
LOC100289518, LOC100289568, LOC100310782, LOC100418885, LOC100418961, LOC100418965, LOC100419045, LOC100419046, LOC100419058, LOC100419073, LOC100419154, LOC100419293, LOC100419318, LOC100419356, LOC100419447, LOC100419503, LOC100419553, LOC100419572, LOC100419616, LOC100419624, LOC100419644, LOC100419654, LOC100419668, LOC100419679, LOC100419692,
LOC100419704, LOC100419712, LOC100419713, LOC100419716, LOC100419741, LOC100419755, LOC100419783, LOC100419812, LOC100419830, LOC100419839, LOC100419859, LOC100419928, LOC100419932, LOC100419977, LOC100420019, LOC100420052, LOC100420053, LOC100420057, LOC100420066, LOC100420084, LOC100420116, LOC100420122, LOC100420186, LOC100420205, LOC100420211,
LOC100420214, LOC100420254, LOC100420298, LOC100420321, LOC100420324, LOC100420325, LOC100420347, LOC100420385, LOC100420386, LOC100420424, LOC100420430, LOC100420514, LOC100420532, LOC100420534, LOC100420540, LOC100420569, LOC100420576, LOC100420642, LOC100420658, LOC100420680, LOC100420683, LOC100420765, LOC100420800, LOC100420864, LOC100420930,
LOC100420944, LOC100421028, LOC100421087, LOC100421093, LOC100421116, LOC100421122, LOC100421141, LOC100421142, LOC100421158, LOC100421246, LOC100421259, LOC100421336, LOC100421343, LOC100421386, LOC100421465, LOC100421468, LOC100421513, LOC100421527, LOC100421622, LOC100421646, LOC100421658, LOC100421692, LOC100421751, LOC100421808, LOC100421868,
LOC100421901, LOC100421985, LOC100422053, LOC100422106, LOC100422188, LOC100422204, LOC100422267, LOC100422287, LOC100422317, LOC100422325, LOC100422334, LOC100422382, LOC100422398, LOC100422399, LOC100422418, LOC100422491, LOC100422493, LOC100422526, LOC100422548, LOC100422549, LOC100422587, LOC100422614, LOC100422622, LOC100422627, LOC100422638,
LOC100422639, LOC100422640, LOC100422641, LOC100422671, LOC100422685, LOC100422687, LOC100505774, LOC100505782, LOC100505942, LOC100505985, LOC100506224, LOC100506235, LOC100506274, LOC100506405, LOC100506444, LOC100506474, LOC100506551, LOC100506869, LOC100506911, LOC100506937, LOC100507053, LOC100507250, LOC100507336, LOC100507384, LOC100507562,
LOC100533631, LOC100533634, LOC100533643, LOC100533667, LOC100533669, LOC100533677, LOC100533706, LOC100533852, LOC100631243, LOC100652758, LOC100652960, LOC100652967, LOC100887080, LOC100967223, LOC100996361, LOC100996437, LOC100996660, LOC101060000, LOC101060021, LOC101060067, LOC101060119, LOC101060164, LOC101060199, LOC101926907, LOC101926908,
LOC101926948, LOC101926956, LOC101927018, LOC101927040, LOC101927143, LOC101927164, LOC101927237, LOC101927253, LOC101927259, LOC101927269, LOC101927344, LOC101927358, LOC101927375, LOC101927377, LOC101927410, LOC101927413, LOC101927414, LOC101927468, LOC101927511, LOC101927551, LOC101927557, LOC101927572, LOC101927575, LOC101927588, LOC101927608,
LOC101927609, LOC101927657, LOC101927661, LOC101927687, LOC101927690, LOC101927702, LOC101927708, LOC101927727, LOC101927769, LOC101927793, LOC101927822, LOC101927839, LOC101927845, LOC101927847, LOC101927879, LOC101927993, LOC101928008, LOC101928009, LOC101928014, LOC101928016, LOC101928053, LOC101928093, LOC101928107, LOC101928188, LOC101928201,
LOC101928230, LOC101928266, LOC101928295, LOC101928389, LOC101928392, LOC101928446, LOC101928450, LOC101928516, LOC101928525, LOC101928532, LOC101928565, LOC101928596, LOC101928618, LOC101928622, LOC101928628, LOC101928682, LOC101928733, LOC101928782, LOC101928796, LOC101928819, LOC101928844, LOC101928855, LOC101928881, LOC101928893, LOC101928894,
LOC101928924, LOC101928937, LOC101928940, LOC101928952, LOC101928965, LOC101928994, LOC101929021, LOC101929053, LOC101929073, LOC101929104, LOC101929130, LOC101929178, LOC101929268, LOC101929270, LOC101929297, LOC101929305, LOC101929372, LOC101929408, LOC101929457, LOC101929470, LOC101929473, LOC101929488, LOC101929494, LOC101929532, LOC101929536,
LOC101929538, LOC101929566, LOC101929577, LOC101929609, LOC101929657, LOC101929662, LOC101929698, LOC101929718, LOC101929756, LOC101930100, LOC101930276, LOC102467226, LOC102546299, LOC102606466, LOC102723305, LOC102723323, LOC102723324, LOC102723335, LOC102723341, LOC102723413, LOC102723536, LOC102723544, LOC102723670, LOC102723690, LOC102723701,
LOC102723708, LOC102723786, LOC102723831, LOC102723834, LOC102723838, LOC102723944, LOC102723971, LOC102724019, LOC102724023, LOC102724087, LOC102724159, LOC102724220, LOC102724323, LOC102724434, LOC102724446, LOC102724479, LOC102724511, LOC102724594, LOC102724684, LOC102724849, LOC102724877, LOC103344931, LOC105274304, LOC105369147, LOC105369167,
LOC105369187, LOC105369306, LOC105369308, LOC105369329, LOC105369515, LOC105369558, LOC105369595, LOC105369728, LOC105369736, LOC105369885, LOC105369908, LOC105369995, LOC105370024, LOC105370047, LOC105370061, LOC105370103, LOC105370185, LOC105370349, LOC105370409, LOC105370460, LOC105370473, LOC105370489, LOC105370532, LOC105370586, LOC105370635,
LOC105370645, LOC105370654, LOC105370670, LOC105370764, LOC105370769, LOC105370777, LOC105370781, LOC105370787, LOC105370791, LOC105370792, LOC105370802, LOC105370887, LOC105370921, LOC105370941, LOC105370947, LOC105370969, LOC105370993, LOC105370997, LOC105371006, LOC105371009, LOC105371022, LOC105371046, LOC105371062, LOC105371079, LOC105371083,
LOC105371129, LOC105371143, LOC105371240, LOC105371279, LOC105371296, LOC105371335, LOC105371401, LOC105371430, LOC105371574, LOC105371597, LOC105371734, LOC105371735, LOC105371757, LOC105371773, LOC105371789, LOC105371824, LOC105371856, LOC105371899, LOC105371956, LOC105372058, LOC105372061, LOC105372066, LOC105372069, LOC105372107, LOC105372132,
LOC105372143, LOC105372155, LOC105372165, LOC105372187, LOC105372209, LOC105372253, LOC105372295, LOC105372316, LOC105372321, LOC105372424, LOC105372430, LOC105372435, LOC105372441, LOC105372480, LOC105372524, LOC105372558, LOC105372703, LOC105372705, LOC105372710, LOC105372738, LOC105372753, LOC105372832, LOC105372971, LOC105372990, LOC105373220,
LOC105373223, LOC105373277, LOC105373314, LOC105373346, LOC105373411, LOC105373418, LOC105373496, LOC105373876, LOC105373888, LOC105373953, LOC105373974, LOC105374041, LOC105374171, LOC105374308, LOC105374328, LOC105374409, LOC105374461, LOC105374524, LOC105374593, LOC105374629, LOC105374642, LOC105374655, LOC105374768, LOC105374780, LOC105374796
